capillary hemangioma
Rattus norvegicus, Alliance of Genome Resources disease annotations

A hemangioma that is characterized by the presence of capillary-sized vascular channels without prominent epithelioid endothelial cells.

Identifier: DOID:2725
Synonyms: capillary haemangioma; capillary hemangiomas; cellular hemangioma of infancy; congenital vascular hamartoma; congenital vascular naevus; infantile hemangioma
Parent terms: is a bone benign neoplasm; is a capillary disease; is a hemangioma; is a orbital disease
Child terms with annotated genes: pulmonary venoocclusive disease 2 (1); hemangioblastoma (10)
Evidence codes: IEA electronic annotation

Associated genes (6):
- Antxr1 (ANTXR cell adhesion molecule 1): implicated via orthology, IEA based on ANTXR1 (Hsa)
- Ccn1 (cellular communication network factor 1): marker via orthology, IEA based on CCN1 (Hsa)
- Flt4 (Fms related receptor tyrosine kinase 4): implicated via orthology, IEA based on FLT4 (Hsa)
- Kdr (kinase insert domain receptor): implicated via orthology, IEA based on KDR (Hsa)
- Slc2a1 (solute carrier family 2 member 1): marker via orthology, IEA based on SLC2A1 (Hsa)
- Vegfa (vascular endothelial growth factor A): marker via orthology, IEA based on VEGFA (Hsa)

Further genes annotated to more specific terms (11):
Ccnd1 Cxcr4 Dll4 Eif2ak4 Epas1 Hey1 Hif1a Mmp3 Notch4 Slc18a1 Vhl
